# protein localization to nuclear pore

Organism: Rattus norvegicus
Source: Gene Ontology annotations
Aspect: biological process
Evidence codes: IMP mutant phenotype; ISO sequence orthology

A process in which a protein is transported to, or maintained in, a nuclear pore.

Genes annotated directly (3):
- Nutf2 (nuclear transport factor 2): involved in, IMP PMID:10543952
- Osbpl8 (oxysterol binding protein-like 8): acts upstream of or within, ISO
- Sumo1 (small ubiquitin-like modifier 1): acts upstream of or within, ISO

Identifier: GO:0090204
Synonyms: protein localisation to nuclear pore
Parent terms: is a protein localization to nuclear envelope
